# CAPAN-2

Organism: Homo sapiens
Source: Harmonizome dataset Klijn et al., Nat. Biotechnol., 2015 Cell Line Gene Expression Profiles
Set type: cell line
Association: gene-cell line associations by differential expression of gene across cell lines
Measurement: gene expression by RNA-seq

High expression (928):
FAM3C PKD1L2 RNF141 ALDH3B1 INPP4B AMPD3 IFT38 IRF1 CARINH RARRES1 TMEM53 MUC20 ATAD1 FUCA1 BICDL3P IL15RA ARHGAP42 RPL13AP20 RNPEPL1 ARAP2 FANK1 APLP2 ERAP2 MUC1 TMCO4
SKAP2 FUT2 MSLN OTUD4 TAB3 DNAH3 PLAT PLEKHA7 PAQR7 ARHGAP12 CHST6 TMEM35B SLC20A2 MMRN2 TIGD2 BEND7 ERBIN CFAP45 PROSER2 FOS DHRS3 TMEM50A VSIR OTUD1 HSD17B11
MAML2 C4orf36 FBXL2 RBM7 RHBDL2 TTC9 SORL1 TAPBPL SP1 C1GALT1C1 ZNF33B HMGCL PLBD1 AMBRA1 SBF2 ELF3 RARG TMEM41B REEP3 TXK CMTM7 FAM149B1 IFITM10 BAIAP3 GRAMD1C
ASCC1 GPRC5A LCOR PARP4 FBXO34 VWA5A CDS1 CTSH CASP4 TMBIM1 C4orf33 MKRN2OS PLCH1 PLAAT4 CDC42BPA SCD HOXA3 LOC100507412 FNDC3B LOC100129550 CLSTN1 DRC12 FZD7 DHRS12 SUMF1
TGM2 NHSL3 SLMAP ZNF503 DBP SLC35D2 DRC1 CATSPER1 SLC27A1 DEPP1 DTX4 SAMD12 MECR POR CASP7 ZFP36 SCCPDH TIPARP WDR38 PPP1R36 TMEM219 UNC93B1 FOSB TRIM21 PGLS
MIA2 CTSS CAMK2N1 CDC14B LOC100506674 CFAP43 MAT2B AK7 NBDY MOB2 ATF3 NYNRIN YPEL3 SLC39A11 SLC49A4 PLA2G12A GALE GBP2 C11orf71 TMEM123 LOC100287290 GSDMB ALPK1 PSMB10 PTPN21
SHROOM3 CTSO ENKUR WASF2 FCHO2 RNF19B ZNF487 CTR9 ARFIP1 AQP6 MGST2 MPZL3 ANXA11 STK24 KLF3 USP6NL LRP10 B2M IFITM3 MMEL1 CHKA SMIM22 MICU1 AGBL2 SLK
NET1 SCNN1A PSEN1 IFITM2 RBMS2 ANXA9 DTX2 LOXL4 CFAP184 CALCOCO1 CDC42SE2 PIGV IFT172 PDLIM5 PLAAT3 PTPRU TAPT1-AS1 ZRANB1 CTDSP2 SIGIRR PIK3IP1 ITGB4 BCO2 TMBIM6 SGMS2
SPATA17 PCDH1 SEC24B STK39 ERV3-1 PLAC8 UBE2L6 CFL1P1 SLC10A7 RESF1 ODAD1 RASA1 WDTC1 C1orf116 ENDOD1 EPB41L1 GALNT7 DNAJB12 PSME1 GPAT3 H6PD APP DENND2B TRANK1 TPP1
MMD CTSD CASC2 NBR1 NT5C2 LOC100507283 UBAC2 SPEF1 CTNND1 SOS2 SPA17 PICALM LOC100506411 TCAIM BTN3A2 TMX2-CTNND1 EMP1 MPP7 MGAT4B TRIM8 RNF170 STPG1 NEK11 SLC35A1 LIPH
TMC5 SLC24A1 DUSP1 CSNK1G3 RNF13 KATNIP PTPN3 BLTP1 TNFSF10 ITPRIPL2 JUND PRO0611 HEXA LDLRAD1 CASP6 CSNK1G1 TM9SF3 PARD6B SIDT2 EGR1 SUSD6 TMEM51-AS1 CCDC6 DHRS7 NPEPPS
SECTM1 GOLM1 PUM1 REXO2 CEACAM1 CLDN4 ZBTB44 FLJ32255 NANOS1 PHLPP1 LAMP1 TCF7L2 OCEL1 TTLL9 ABHD4 CRYBG2 CHP1 ZDHHC5 REPS2 FAM87B B3GALT4 SPTLC2 PI4K2A ALPK3 SAV1
EPB41L4A IFIT2 IFITM1 TSPAN31 MARCHF8 LDLRAD2 TMC4 ZNF385C STX12 BTBD8 USP54 LOC100506518 TSPAN1 LNX1 R3HDM2 TRAM1 IPO7 NT5C3A NT5E RIOK3 ARF3 PARP3 DGLUCY TSPAN18 GPR35
TFPI CIMAP1B NR2F6 PFKFB3 ERCC5 PTK6 PDLIM1 ETV7 LOC100294362 ATG9B TINCR NCEH1 CDON SLC16A4 BPGM FOXO4 C5orf15 PEX14 GOLPH3L MBD5 DHX32 LTBP3 OPTN PRICKLE1 SOCS6
STING1 MMAA EXOC4 CCDC148 MAPK3 PTPN9 MEAK7 GDPGP1 JKAMP NUMB AIG1 GJA9 CFAP126 ANO1 TMEM106B STK3 TPM4 WBP1L TRIP4 SMIM15 CATIP ZDHHC20 PRKCE TRAPPC6B MYRF
ATP9A KCTD5 DAGLA SCAMP1 PALS1 NORAD ADIPOR2 ANXA3 LITAF WHAMM LPCAT2 HRH1 MARVELD1 ERAP1 SLC37A2 APOL3 HLA-G ETV6 PTPRH NEO1 CPEB3 SLCO3A1 BMPR2 DHX58 PCMTD1
VPS13D CFB TIMP2 STEAP2 TNFSF13B STYK1 ODAD4 JADE2 KCTD3 BCAT1 FGD3 DLGAP1-AS1 SLC35E2A ITM2B SAMD9L KIAA0319L CAPG SIAE IFT140 DOCK9 UPK2 PROSER2-AS1 ZXDA RSPH4A SH3RF1
ANKIB1 GSTK1 LOC338667 BCL2L11 VWA1 FAM171B SHISA5 LOC100131347 HLA-E AKAP3 NCK1 LOC100652768 IL23A MEIS1 SIX4 NPHP1 METTL14 FOXO3 SLC35E1 CACNB1 ADAMTSL4 DDX60L BTN3A3 ALS2CL ARHGAP26
NR2F2 ZC2HC1C DNAJC3 NUP98 CCDC125 CHID1 HSPG2 HACL2 RNF213 ERO1A ZDHHC7 DNAI7 TMEM179B NTN4 SPEN MLF1 SMC5-DT P4HTM CARHSP1 ANO6 TJP3 IL4R PML FLNB-AS1 RNF214
BRWD3 CASS4 TMEM42 IRAG1 CDC25C ZBED5 MAX CTNNA1 TALDO1 CCDC146 FRAS1 TBC1D9 OLMALINC P2RX4 PRSS12 KLF3-AS1 HKDC1 ESYT2 TMEM44 GNE BAZ2A LOC100506321 ARHGEF28 APOL6 FRYL
CNKSR1 AGO4 CD151 UBE2D1 FGD5 BCL2L15 CMTM6 PROM2 ICMT-DT SLC44A4 B4GALT5 TMEM51 IRF2 BTN3A1 BTBD10 PIBF1 B3GNT7 JRKL SLC30A1 PTPRA INF2 SLC39A1 ITGB1 JMJD1C PLAU
ITFG1 CREBRF MYH14 LASP1NB MBOAT1 PARP8 ATP10D DUSP5 ZFYVE19 IGDCC4 EFNB2 MYH16 EXOC1 GSEC FBXW4 NR1D1 SEC16B PLK3 MESD MED18 RAB20 PLCB2 SYF2 DENND6A CA11
LINC00963 ANAPC16 SMAD1 LY75-CD302 DERA ESAM SLC25A42 USP2-AS1 KCP C10orf55 SPAG16 HLA-B IGFBP6 RNF2 RTN3 MUL1 ZNF609 PSME2 TBC1D1 EPCIP-AS1 CWF19L2 TMEM9B IGBP1 ORMDL2 KRTCAP3
THAP10 TMEM128 GOLM2 CCDC186 ABCC3 KANSL1-AS1 SLC17A5 ARHGAP32 SELENOP ARHGAP21 PER3 LAMTOR3 TAF10 EFCAB11 PECR TMEM254 LOC100507656 TMEM185A NMI HLA-F PARP14 TRAK1 MUC3B AZIN1 WEE1
TTC12 NIPAL3 TRIM34 PLIN4 ZNF827 NFE2 LOC100049716 CFAP70 LINC01465 EXD3 CCDC152 BKGD UPB1 IKZF2 SPATA6L NUB1 CACUL1 RUFY1 VILL POLD4 PIK3CA NSMCE1 PTPN1 TMEM67 NUBPL
CD46 MSMO1 SPRY1 SNRK LACTB2 RAD51B CYP4V2 TIPARP-AS1 OCLN XIAP CFDP1 HLA-C IFT80 RABGAP1L GSTO2 ZFAND5 CYP3A5 PRDM1 INTS14 DNM3 NAGA TNFRSF14 RNASEL AAMDC PWWP2A
KRT18 TMEM139 METTL27 PDZD8 ITGB5 SATB1 MKRN1 MFSD6 TMEM127 FGD4 BIVM-ERCC5 PTPRE BACH1 PLEKHA8P1 PAFAH2 HIBADH SYTL4 TMEM54 DHFR2 KCNN4 DNAL4 CFAP96 TKT MIR555 NECAP2
PTGR2 ACSF2 NIPAL2 NLRC5 FOXC1 ACP7 AGTRAP RNF207 NSA2 RNF149 LOC286190 SGCE LOC642441 CNOT8 VPS11 PRELID2 ELMO3 MVP RNF103 SGPL1 UBC BAZ2B MMP15 SLC7A7 TSPAN15
WWP1 CAB39 SLC9B1 ULBP1 OSBPL3 PLEKHA6 LETMD1 SEMA4B SPIDR HERPUD2 RPS6KA3 SLC35A2 DAZAP2 KHNYN LOC100507546 MYO1D MCU SNX18 ARSD FBXL5 DTX3L PATL1 FMO4 PRSS8 PIGP
IGF1R NBL1 KIAA1217 ERBB3 AP1AR CALML4 MST1R TTC32 ADM TMEM59 SMAGP HBP1 SIM2 IFIT3 FLNB TMEM187 SSPN CCNI CISD2 MARF1 MUC3A SULT2B1 STS EI24 STT3A
CIDEC SMG7-AS1 NCOA2 OCIAD1 TMEM106A CLDN7 TYMP ZSWIM4 ARID4A CLIP2 EPS8L1 DNAH7 ABCD4 CCDC30 PSCA EIF3F TLR1 IDH1 SDCBP2 SEC11A WASL PRRG4 PRRG2 CTSF SNX12
CTNNAL1 ITCH RHCE CIRSR FRMD4B EPS8 TAOK3 DNMBP EPS8L2 CLCN3 IFT70B MICOS10-NBL1 SNORA59A CCDC122 ST14 RHOF LOC283788 WIZ FAM47E-STBD1 TPT1 WWC3 SCAMP2 RIBC1 SKIL PPIC
RHBDD1 MYO18A CTDSPL UNC5B KIF13B NECTIN4 PTPN12 PLXDC1 RBM47 PPL MBD6 MRTFB ATP6V1B1 SNX6 LOC648987 PPT1 ARHGEF16 SLC39A4 VIPR1 CLDN12 BPNT1 DNAAF19 CLIP4 SMPDL3B C11orf65
HCP5 AFF1 JMJD1C-AS1 SAMD9 SLC7A1 DDX60 USP53 CHMP4A GRAMD2B BMAL1 MAP3K8 DLG5 FAM13A-AS1 AFAP1L2 GRB7 CMIP NOL4L FUT2BP ACBD3 VWA7 FBXL17 UACA GATA3 SULT1A3 CDIPTOSP
DCTD PGAP3 PLAG1 RRAS SRI CHMP2B PTPRF NR4A2 MBOAT2 DDIT4 SH3BGRL2 AARS1 LRBA PRPF18 KLF11 NOA1 CYSRT1 TMEM222 MINDY1 COG7 SERINC5 ATF6 LGALS9 CFAP263 C1RL
LOC100289495 CD74 CLMN BBS1 RASSF5 ADSS2 UBE2H NME7 ZNF165 MIR4709 PJA1 SAT1 SEMA3B PPP3CA-DT TRIM7 ACSL5 MIR3198-2 NRP2 SBF2-AS1 FAM13A CCDC90B ZSCAN31 MACROD1 SYNE2 ADGRG6
SMARCA1 ZFAT TMEM135 DNAJC16 STBD1 TNNC1 ADK MAN2B2 TEAD1 LOC100130547 SMIM19 FBXO8 RFFL ARRDC2 NMRK1 ZMYND11 METTL25B LZTS3 ELF2 FHL2 MX2 RDH11 IRAK2 MIR4728 TK2
CCNG2 PRSS23 MPL

Low expression (656):
AURKAP1, LIN7C, SNORD84, CABP7, AP4E1, SNORD60, TRMU, RLIG1, CCT2, MTRF1L, SOD2, LIN7B, NOL12, LOC100128361, SAAL1, GTF2H1, POP5, DDX55, UBE2G2, GLMN, SNORA64, TZMP1, UBE2N, PLCG1, GHRLOS,
SNORA65, TTF2, CENATAC, ANAPC5, CCDC150, FAM133B, USP49, SNORD45B, ERAL1, FARSA, DENR, MAP6D1, ATP6V0A2, GATC, TTL, GTF2A2, TEFM, ELMOD3, RASGRP1, PIN1, SNORD45A, SLC25A18, PRMT3, NOL6, MRPL4,
TIMM44, GLE1, SNORD83A, LTV1, ATG4D, ITGAE, WDR77, FBXO9, SNORD38B, C6orf136, PDXP, CIRBP-AS1, LOC100128416, SNED1, SNORD15B, ACAD11, ANAPC7, HNRNPH1, SLC25A51, SRSF9, TIMM50, UNC119B, SPATA1, VPS33A, MIR4517,
POLDIP2, TRMT1, TRIM39-RPP21, SLC25A17, BRICD5, ITIH4, ZBTB9, EIF2B4, HCG18, YEATS4, SLC35D1, ANKRD54, SNORA67, MEA1, UNC119, UQCC6, GPATCH11, DR1, HSP90AB2P, MUSTN1, HTRA2, ADSL, MEIOC, SAXO6, RANBP1,
NAA10, ABCF1, CYCS, ECE2, RNF34, OGFOD2, LRRC59, DPH7, IZUMO4, WDR46, SLC25A38, SRP14, IFT20, SNORD62B, WDR91, RANBP3, ZRANB2-AS1, RTN4IP1, RPP40, EIF2B1, DDHD1, LRP4-AS1, SNRPC, LDHA, LOC100652897,
RSPH9, ZHX3, SAC3D1, CYP2D6, TIMM29, COPRS, GPI, TP53I13, CLIP3, USP45, KRR1, TAS2R68P, CHADL, ELP1, RELT, NUDT16L1, DIABLO, MRPL19, PPIL1, ADGRG2, CIAPIN1, ELAC2, PLXNC1, SNORD52, NME1,
GADD45GIP1, UTP6, PROX2, RNF8, ENTR1, VMA12, YWHAH-AS1, DHX16, PWP1, ARL14EP, NSUN4, BOLA3, ATP5MC3, GALK1, C5orf34, ESS2, SSX2IP, CHAC2, RIOK1, LY6G5B, GMNN, TESK1, GLIPR1, KTI12, CRYBB2P1,
ZNF324, TOMM22, PARPBP, PFKL, THOP1, ZNF79, GCDH, TBC1D24, C19orf53, ATXN7L2, TBCD, ATP5PB, SNORD57, POLR3B, LOC100652972, DDX20, SNORA71A, SNORD80, TDG, COPS3, ANKRD39, ICE2, ICAM3, LOC100506562, GPS2,
PDCL3, RFC5, DHX37, RAVER1, TMPRSS9, LOC100132731, LRP5L, ENO1-AS1, MRPL2, STAB2, LOC732360, PPAN, TYW3, MRPL12, CARD14, RPP21, DXO, NOPCHAP1, VARS1, MIR4658, C17orf75, OIP5, WDR62, PSMG1, GLO1,
FNDC5, MSTO1, SGTA, GCAT, PNPT1, SNORD46, INKA2, MDC1, SPAG5, ANKRD23, RPS19BP1, MRPL37, CCDC107, PSMD9, TBP, CCDC34, PREB, LRRC41, SNORD45C, KIAA1586, GNRH1, PDCD5, BIRC5, ODF2, PNO1,
RTCB, SPRN, HPS5, RPAIN, MIR4461, A1BG, GRIN3A, FXR2, DAXX, RPL23AP64, DCAF15, DPF1, XRCC6, RABEPK, C1QBP, USP14, NDUFA11, CDC7, FAM222A, LINC01547, YJU2B, TNPO2, PDHX, ARL6IP4, PMS2P2,
C1orf52, SENP3, SRSF11, SMARCA4, H2AC17, GPN3, MRS2, DCAF13P3, RITA1, MIR1914, ALKBH5, MTO1, PRR3, EDARADD, LOC730101, ZNF2, MIR1304, TSLIG3A, MTERF2, KRI1, NME1-NME2, BLTP2, FDX2, BLTP3B, PUS7,
SLX9, RAB35, SENP3-EIF4A1, ABCF3, GOLGA3, LINC01311, SNAI3, HBS1L, C22orf39, LZTR1, NPHP3-ACAD11, MIR3176, SLC26A6, LRRC37A4P, C19orf25, DDT, PES1, PRKACA, PMS2P3, DESI1, CEP78, SNORD21, UQCC2, UFD1, PTPN11,
PEBP1, RWDD1, TRAF3IP2-AS1, EIF5AL1, CLPP, PSMC3, NDUFB6, EME1, XPO5, HSF2, CCT7, AP1B1, PMS1, API5, RSKR, ZNF414, PMCH, MRPL30, NEK10, COX11, TCHP, ZNF408, ABHD17A, NT5DC3, ANKRD13B,
ZMAT5, MRPL18, SMU1, LOC100505716, HECTD3, MAP3K3, CLHC1, APTX, LUC7L, AGER, ENO3, GLT8D2, CSNK2B, PRPS1, AUP1, PSMD2, HSCB, ILKAP, DLK2, POLR3H, CCNQ, IPPK, LOC493754, HDHD5, TUBG2,
BLOC1S6, SNORD55, ZNF689, PLA2G4B, PRADC1, PITPNA, MIEF1, SERPINF1, PHLPP2, RNF166, ACOT7, DGKZ, CHKB-DT, CD81, DGCR6L, SKIC2, HSP90AB3P, ELP6, SYN1, PGAM5, LIG3, STAG3L4, KLHL11, MPHOSPH9, FRS3,
GPD1, PSRC1, TMEM205, SETD4, PGAM1, FARSB, ZNF791, TRIM39, AARS2, BYSL, MATK, INVS, LAGE3P1, SERBP1, KLHL17, EXOSC3, DDTL, LRRC40, FAM120A2P, LSG1, OVOL3, NELFE, NEURL4, SPON2, POLN,
GET3, MCUR1, CYB5D1, OAZ1, EPOR, COA7, LOC100289561, EIF4A1, TEDC2, DBR1, LPCAT1, TRPV1, SPTY2D1, MIR4653, RPAP2, ZNF121, MED9, JMJD6, CYC1, SEH1L, CTAGE7P, UBA5, MON1A, RYR3, TPMT,
SEPTIN7P2, RPS7, AEBP1, PPP2R5D, AIFM1, MISFA, CORT, COX6A1, PRP4K, SRPRB, TCP1, DAPK3, TOMM40, HNRNPM, CEP83-DT, HSP90AB1, LOC100289230, DCHS1, QTRT1, ZNF668, SNHG19, TBC1D10C, ELOF1, NDUFAF4, HYPK,
TUBG1, RHOQ, LOC100287944, SNORD83B, TMEM268, SLC25A11, TGFBR1, EIF2B3, CCT6A, GABPB1-AS1, TMEM151B, NQO2, SRF, TRMT2A, SLC5A6, AMD1, SNORD49A, FXN, CFAP157, SNORD33, RBX1, LYRM2, GNMT, MUM1, CACNB2,
KNSTRN, MIR4667, ELAPOR1, PLBD2, PAXBP1-AS1, AFG3L2, MIR4700, SNORA53, ZNF8, JMJD7-PLA2G4B, COQ3, KPNA2, RNASEH2A, RPUSD2, MIMS1, TDP2, NEU3, TXNDC17, ZNF451, SNORA10, DLX2, HYAL3, PAK1IP1, RPL23AP82, BCAS2,
POLR1HASP, LOC727896, NUP43, SERF2-C15ORF63, UBE2F-SCLY, SLC2A8, DDR2, MFN1, GPR75, MIR4641, CBX2, LIN37, ALKBH6, ASNSD1, KLC2, WHAMMP3, GTSE1, TOE1, DDX39A, VCP, MIR4712, ZKSCAN3, TRIM35, TMEM79, TIMM22,
HERC2P2, POMGNT1, VWA5B2, CIMIP2B, SNORD2, TTC4, VPS18, DDX1, ALG14, RAD54L, ABITRAM, THAP7, TMC2, LDHC, LOC285819, YWHAQ, MYO1H, ZNF749, SUCLG1, MRPS10, ZRANB2, BUB1B, RUMY1, SNORD139, MSTO2P,
SNRPF, EIF5A, ARPP19, LCMT2, FLACC1, NCBP2AS2, DDX54, CELF3, CEP83, ZNF271P, DPH5, PLCD4, IRGQ, CRADD, SNAPC4, SNORA5C, SNORA61, C19orf47, TEX2, METTL22, GNL1, ARTN, GTF2H4, TOP3A, TTLL11,
CACTIN-AS1, ASCC2, WDR4, SMARCB1, TNK2-AS1, RAE1, SUPT6H, ORC6, EVI5, LYSMD4, XPNPEP3, SGTB, NAA25, DDX51, C11orf24, NOL7, MIR4723, MAST2, EEF1E1, MED27, TTC41P, TAF11, CCDC137, EOLA1, INTS10,
PPAN-P2RY11, ADARB1, ZNF764, OSBPL6, ALDH1B1, NXPE3, NCAPH2, SLC51A, GNAT2, GOLIM4, HERC2, EWSR1, TIMM13, SNORD48, STXBP4, PSMA7, STOML2, SCLY, RRP36, LRRC34, U2AF1L4, CD72, MBD3, LINC00539, MARS2,
LLPH, MIF-AS1, NDUFS7, SSR1, RPF1, YBEY
